# GB virus C (Pegivirus C, HPgV) putative E1 protein

Organism: Homo sapiens
Source: Enrichr library Virus-Host PPI P-HIPSTer 2020
Set type: human proteins that interact, or are predicted to interact, with a virus or viral protein
Resource: http://phipster.org/

Genes (16):
ARHGEF4 ATM BRCA1 CD8A ESR1 GRB2 SFN SRC STAT1 STAT3 YWHAB YWHAE YWHAG YWHAH YWHAQ YWHAZ
